Fragaria x ananassa: curated Gene Ontology annotations
Source: UniProt-GOA
Evidence codes: EXP inferred from experiment; IMP mutant phenotype; ISS sequence or structural similarity

alcohol dehydrogenase (NAD+) activity (molecular function, GO:0004022)
- ADH (Alcohol dehydrogenase): enables, ISS

anthocyanidin 3-O-glucosyltransferase activity (molecular function, GO:0047213)
- FGT (Anthocyanidin 3-O-glucosyltransferase 2): enables, EXP PMID:17573033
- GT1 (Anthocyanidin 3-O-glucosyltransferase 1): enables, EXP PMID:18258692

calcium ion binding (molecular function, GO:0005509)
- P51074 (Annexin-like protein RJ4): enables, ISS

cinnamate beta-D-glucosyltransferase activity (molecular function, GO:0050412)
- GT2 (Cinnamate beta-D-glucosyltransferase): enables, EXP PMID:16443693; enables, EXP PMID:17323078

flavonoid binding (molecular function, GO:0097243)
- FRAA1E.1 (Major strawberry allergen Fra a 1-E): enables, IMP PMID:19969523

flavonol 3-O-glucosyltransferase activity (molecular function, GO:0047893)
- GT6 (UDP-glucose flavonoid 3-O-glucosyltransferase 6): enables, EXP PMID:18487633
- GT7 (UDP-glucose flavonoid 3-O-glucosyltransferase 7): enables, EXP PMID:18487633
- GT1: enables, EXP PMID:18258692

flavonoid biosynthetic process (biological process, GO:0009813)
- FRAA1E.1: involved in, IMP PMID:19969523

cytoplasm (cellular component, GO:0005737)
- ADH: located in, ISS
